# bradykinin receptor activity

Organism: Macaca mulatta
Source: Gene Ontology annotations
Aspect: molecular function
Evidence codes: IBA biological aspect of ancestor; IEA electronic annotation

Combining with bradykinin to initiate a change in cell activity.

Genes annotated directly (2):
- BDKRB1 (bradykinin receptor B1): enables, IBA; IEA
- BDKRB2 (bradykinin receptor B2): enables, IBA; IEA

Identifier: GO:0004947
Parent terms: is a G protein-coupled peptide receptor activity
